# GOBP_SPERM_AXONEME_ASSEMBLY

Organism: Homo sapiens
Source: MSigDB 2026.2.Hs, GO biological process

sperm axoneme assembly

Members (30):
ARMC2 BBOF1 BBS2 CCDC146 CEP131 CFAP157 CFAP20 CFAP206 CFAP43 CFAP44 CFAP47 CFAP58 CFAP65 CFAP69 CFAP97D1 DNAH1 DNAH12 DNAH3 DRC7 DRC9 FSIP2 MEIG1 MNS1 SPEF2 TBC1D21
TPGS1 TTC12 TTLL1 TTLL5 ZMYND12

Exact source: GO:0007288
